Set: Forced expiratory volume function
Species: Homo sapiens
Database: Enrichr library DisGeNET
Set type: genes associated with a disease
Resource: https://www.disgenet.org

Genes (100):
ABLIM3, ADAM19, ADAMTS7, ADGRG6, ADRB2, AGER, AHNAK, ARHGEF38, ARMC2, ASB1, ASTN2, ASTN2-AS1, BMPER, C1orf185, CASC15, CASC17, CCDC38, CCDC91, CDC123, CDK12, CELF4, CFDP1, CHN1, CHRM3, CHRNA3,
CHRNA5, CHRNB4, COBL, CYP2A6, DAAM2, DBH, DPP6, EEFSEC, ESRRG, FAM13A, GALNT13, GAN, GLIS3, GSTCD, HTR4, HYKK, INTS12, IREB2, ITGAX, KANSL1, KPNA4, KYAT3, LDB3, LINC01085, LINC01375,
LRMDA, LRP1, LY6G6D, LY6G6F-LY6G6D, MCTP1, MECOM, MFAP2, MGAT3, MICAL3, MICB, MIR3681HG, MMP15, MN1, MSRB3, MYBPC1, NMD3, NOTCH4, NPNT, OR5V1, PADI3, PBX2, PPM1L, PPP4R4, PPT2, PPT2-EGFL8,
PRKD2, PSD3, PSMA4, PTCH1, PTPRD, RAB4B-EGLN2, RARB, RSRC1, RUVBL1, SERPINA10, SHANK2, SNTG2, SPOCK1, SVEP1, SYNE1, TGFB2, THSD4, TNS1, TSHZ3, TSPAN14, UROC1, WWOX, ZGPAT, ZKSCAN3, ZSCAN31
